haltere disc posterior compartment
Drosophila melanogaster, Alliance of Genome Resources curated wild-type expression

The posterior compartment of the haltere disc.

Identifier: FBbt:00008120
Parent terms: is a dorsal thoracic disc posterior compartment; part of haltere disc

Genes expressed here (4):
- Ubx (Ultrabithorax): (third instar larval stage, in situ reporter) PMID:10410908
- hh (hedgehog): (third instar larval stage, in situ reporter) PMID:8166882; (third instar larval stage, immunohistochemistry) PMID:17045257
- en (engrailed): (third instar larval stage, in situ reporter) PMID:8166882; (third instar larval stage, immunohistochemistry) PMID:17045257
- Rbfox1 (RNA-binding Fox protein 1): (wandering third instar larval stage, in situ reporter) PMID:15533826; (wandering third instar larval stage, RNA in situ) PMID:15533826
